Organism: Nakaseomyces glabratus CBS 138
Source: Gene Ontology annotations
Aspect: molecular function
Evidence codes: IMP mutant phenotype

Genes annotated directly (1):
- ERG6: enables, IMP PMID:18694952

GO term: sterol 24-C-methyltransferase activity
Catalysis of the reaction: S-adenosyl-L-methionine + zymosterol = fecosterol + H+ + S-adenosyl-L-homocysteine.
Identifier: GO:0003838
Synonyms: delta(24)-sterol C-methyltransferase activity; sterol 24C methyltransferase activity
Parent terms: is a C-methyltransferase activity; is a S-adenosylmethionine-dependent methyltransferase activity
